# Dyslipidemias

Organism: Rattus norvegicus
Source: Rat Genome Database disease ontology annotations
Further genes annotated only to more specific terms: 391
Evidence codes: IEP expression pattern; IGI genetic interaction; IMP mutant phenotype; ISO sequence orthology

Abnormalities in the serum levels of LIPIDS, including overproduction or deficiency. Abnormal serum lipid profiles may include high total CHOLESTEROL, high TRIGLYCERIDES, low HIGH DENSITY LIPOPROTEIN CHOLESTEROL, and elevated LOW DENSITY LIPOPROTEIN CHOLESTEROL.

Genes annotated directly (34):
- Pparg (peroxisome proliferator-activated receptor gamma): ISO from CTD PMID:16168052
- Klf14 (KLF transcription factor 14): ISO from CTD PMID:29632379
- Lpl (lipoprotein lipase): ISO from CTD PMID:17952847
- Angptl4 (angiopoietin-like 4): ISO from CTD PMID:17322881
- Rbp4 (retinol binding protein 4): disease progression, ISO PMID:22426023
- Atp7b (ATPase copper transporting beta): ISO from CTD PMID:17303181
- Ahr (aryl hydrocarbon receptor): ISO from CTD PMID:21890736
- Lepr<em4Lizh>: IMP PMID:26537785
- Pex11a (peroxisomal biogenesis factor 11 alpha): ISO from CTD PMID:30585412
- Apob (apolipoprotein B): ISO from CTD PMID:18230960
- Maco1 (macoilin 1): ISO from CTD PMID:19060911
- Cyp2c6 (cytochrome P450, family 2, subfamily C, polypeptide 6): treatment, ISO PMID:36601065
- Ppara (peroxisome proliferator activated receptor alpha): ISO from CTD PMID:16168052
- Nr5a2 (nuclear receptor subfamily 5, group A, member 2): ISO from CTD PMID:29515023
- Apoe (apolipoprotein E): ISO from ClinVar; ISO from CTD PMID:25037058
- Bcl3 (BCL3, transcription coactivator): ISO from CTD PMID:29670124
- Lep (leptin): IEP PMID:29089335
- Mir222 (microRNA 222): ISO from CTD PMID:34862716
- Isl1 (ISL LIM homeobox 1): treatment, IEP PMID:32277945; ISO PMID:32277945
- Lepr (leptin receptor): IMP PMID:26537785; ISO from CTD PMID:20567778
- Abcg5 (ATP binding cassette subfamily G member 5): ISO from CTD PMID:19060911
- Pml (PML nuclear body scaffold): ISO from CTD PMID:32929351
- Hp (haptoglobin): ISO from CTD PMID:16597321
- Nadsyn1 (NAD synthetase 1): susceptibility, ISO PMID:24073860
- Rara (retinoic acid receptor, alpha): ISO from CTD PMID:32929351
- Neil1 (nei-like DNA glycosylase 1): ISO from CTD PMID:16446448
- Tomm40 (translocase of outer mitochondrial membrane 40): ISO from CTD PMID:29670124
- Dnah11 (dynein, axonemal, heavy chain 11): ISO from CTD PMID:19060911
- Vnn1 (vanin 1): ISO from CTD PMID:17873875
- Tlr2 (toll-like receptor 2): IGI PMID:23295061
- Ldlr<em1>: IMP PMID:27378433
- Ldlr (low density lipoprotein receptor): IMP PMID:27378433; ISO from ClinVar PMID:10066037; ISO from CTD PMID:20530721; 1 more
- Nectin2 (nectin cell adhesion molecule 2): ISO from CTD PMID:29670124
- Pltp (phospholipid transfer protein): ISO from CTD PMID:17952847

Identifier: DOID:9003370
Synonyms: Dyslipidemia; Dyslipoproteinemia; Dyslipoproteinemias
Parent terms: is a lipid metabolism disorder
Child terms with annotated genes: hypocholesteremia (3); familial hyperlipidemia (401); hypolipoproteinemia (14); Smith-Lemli-Opitz syndrome (4); sea-blue histiocytosis (1); Dysbetalipoproteinemia due to Defect in Apolipoprotein E-d (1)
